Organism: Homo sapiens
Source: miEAA, NPInter mature

microRNAs (28):
- hsa-miR-103a-2-5p
- hsa-miR-107
- hsa-miR-134-5p
- hsa-miR-150-3p
- hsa-miR-194-5p
- hsa-miR-302a-3p
- hsa-miR-302b-3p
- hsa-miR-302c-3p
- hsa-miR-302d-3p
- hsa-miR-302e
- hsa-miR-3118
- hsa-miR-3136-5p
- hsa-miR-372-3p
- hsa-miR-373-3p
- hsa-miR-379-3p
- hsa-miR-411-3p
- hsa-miR-519a-3p
- hsa-miR-519b-3p
- hsa-miR-519c-3p
- hsa-miR-520a-3p
- hsa-miR-520b-3p
- hsa-miR-520c-3p
- hsa-miR-520d-3p
- hsa-miR-520e-3p
- hsa-miR-573
- hsa-miR-640
- hsa-miR-892a
- hsa-miR-943

microRNA set: BCCIP
